Gene list: ATXN1L
Species: Homo sapiens
Database: Harmonizome dataset NURSA Protein-Protein Interactions
Description: ataxin 1-like.  (NCBI Entrez Gene Database, 342371)
Link: http://www.ncbi.nlm.nih.gov/gene/342371
Set type: interacting protein
Association: protein-protein associations by co-occurrence of proteins in complexes recovered using IP-MS
Measurement: protein complex by immuno-precipitation followed by mass spectrometry

Genes (7):
CIC, COLGALT1, PLOD1, AHNAK, CCDC18, PHF10, ATXN1
